TNFRSF14
Homo sapiens, Harmonizome dataset Pathway Commons Protein-Protein Interactions

tumor necrosis factor receptor superfamily, member 14. This gene encodes a member of the TNF (tumor necrosis factor) receptor superfamily. The encoded protein functions in signal transduction pathways that activate inflammatory and inhibitory T-cell immune response. It binds herpes simplex virus (HSV) viral envelope glycoprotein D (gD), mediating its entry into cells. Alternative splicing results in multiple transcript variants. [provided by RefSeq, Jul 2014] (NCBI Entrez Gene Database, 8764)

Link: http://www.ncbi.nlm.nih.gov/gene/8764
Set type: interacting protein
Association: protein-protein associations from low-throughput or high-throughput protein-protein interaction data
Measurement: association by data aggregation

Genes (252):
A2M, AAK1, ABL2, ACOX3, ACTB, ACTN4, ACVR1, ACVR1B, ACVR2B, ADAM28, ADCK1, ADK, AFF4, AIFM1, ALDOA, ALPK3, ANAPC5, ANAPC7, ANP32A, ANXA2, AP2A1, AP2B1, AP2M1, APP, ARAF,
ATAD3B, ATF2, ATP5F1A, ATP5F1B, ATP5F1C, ATXN10, AURKA, AURKB, AZI2, BMP2K, BMPR1A, BRAF, BRD3, BTK, BTLA, C2CD5, CAD, CAMK2B, CAMK2D, CAMK2G, CAMKK2, CCDC59, CCNH, CD160, CDC37,
CDK1, CDK12, CDK2, CDK5, CDK7, CDK9, CEP126, CHD3, CLK1, CNIH4, COQ8A, CSK, CSNK1A1, CSNK1D, CSNK1E, CSNK1G3, CSNK2A1, CSNK2A2, CSNK2B, DCD, DCK, DCTPP1, DDR1, DGKD, DHX9,
DNAJA1, DOK1, DOK2, DPM1, DRAP1, DYNLL1, DYRK1A, EIF2AK1, EIF2AK4, EIF3E, EIF3I, EIF3J, EPHB1, EPHB2, EPHB4, ESR1, FER, FGFR1, FRYL, FYN, G3BP1, GAK, GAPVD1, GCLM, GCN1,
GDI2, GET4, GFPT1, GRAMD1A, GRB2, GSK3A, GSK3B, HCK, HDAC3, HDAC4, HIPK1, HNRNPL, HPRT1, HRNR, HSP90AB1, HSPBP1, HSPE1, HTRA2, IMPA2, INPPL1, ITFG1, JAK1, JAK2, KIT, LHPP,
LIMK1, LIMK2, LSM14A, LTA, LYN, MAIP1, MAP2K2, MAP3K11, MAP3K2, MAP3K3, MAP3K4, MAP4K2, MAP4K5, MAPK1, MAPK14, MAPK3, MAPK6, MAPK9, MARK2, MARK3, MARK4, MBTPS1, MELK, MICOS13, MIF,
MLLT1, MNAT1, MRM3, NCK2, NCLN, NDUFS2, NEK11, NEK9, NLK, NQO2, NRIP1, NTRK1, P4HB, PAK4, PCED1A, PDE4A, PDHA1, PDIA6, PDPK1, PER2, PFDN2, PIP4K2C, PKMYT1, PKN1, PKN3,
PLK4, PRKAA1, PRKAB1, PRKAB2, PRKCA, PRKCB, PRKCD, PRKCQ, PRKD2, PRKDC, PRMT1, PSMA3, PSMB1, PSPH, PTK2, PTK2B, PTPN18, RAD21, RIPK2, RPL36, RPS6KA1, RPS6KA2, RPS6KA3, RUVBL2, SACK1A,
SEC11A, SEC16A, SERPINA4, SHC1, SIK2, SIK3, SLC25A10, SLC25A22, SLK, SPCS2, SPEG, SRC, SRPRB, SRRM2, SSB, SSR4, ST13, STK16, SYK, TAF1, TANK, TAOK1, TAOK3, TARDBP, TBK1,
TBKBP1, TEC, TESK2, TGFBR1, TMEM94, TMX1, TNFSF13, TNFSF14, TNIK, TNK1, TNK2, TRAF1, TRAF2, TRAF3, TRAF5, TTN, TUBA1B, TYK2, UBQLN4, UGGT1, ULK3, VCP, VIM, WDR73, WEE1,
YES1, ZBTB48
